Disease: syndromic X-linked intellectual disability Hedera type
Species: Rattus norvegicus
Database: Alliance of Genome Resources disease annotations
Description: A syndromic X-linked intellectual disability characterized by mild to moderate mental retardation and epilepsy that has material basis in mutation in the ATP6AP2 gene on chromosome Xp11.
Identifier: DOID:0060806
Synonyms: MRXE; MRXSH; syndromic X-linked intellectual developmental disorder, Hedera type; syndromic X-linked mental retardation, Hedera type; X-linked mental retardation with epilepsy
Parent terms: is a syndromic X-linked intellectual disability; is a epilepsy
Evidence codes: IEA electronic annotation

Associated genes (2):
- Arx (aristaless related homeobox): implicated via orthology, IEA based on ARX (Hsa)
- Atp6ap2 (ATPase H+ transporting accessory protein 2): implicated via orthology, IEA based on ATP6AP2 (Hsa)
